Peripheral Vascular Diseases
Homo sapiens, Harmonizome dataset CTD Gene-Disease Associations

Link: http://ctdbase.org/detail.go?type=disease&acc=MESH:D016491
Set type: disease
Association: gene-disease associations by manual literature curation
Measurement: association by literature curation

Genes (152):
DAB2IP, CYP1A1, FOS, MAPK1, MAPK3, IL6, FGF2, CASP3, SOD1, CAT, EGR1, TNF, BDNF, CCL2, VEGFA, ADRB1, BCL2L1, CYCS, NOS2, BAX, AGT, NOS3, PTGS2, MAPK8, IL1B,
JUN, HOMER1, COL1A1, PENK, VCAM1, IL10, AKT1, APP, TH, SERPINE1, GATA4, CASP9, EDN1, PRL, CXCL8, BCL2, NFKBIA, TGFB1, RELA, MT3, GAP43, MYH7, HSP90AA1, NFKB1, CDKN1B,
CCN2, TUBA4A, JUNB, BMP4, HIF1A, HSPA1A, MAOA, ATF3, IL4, CREB1, GSR, POMC, ACE, SOD2, PARP1, GSK3B, GFAP, ACO2, NR4A1, MT1A, BIRC3, SLC6A4, NR3C1, NFATC3, NFE2L1,
CRP, HSPA5, MAP2K1, MMP1, CYP11A1, G6PD, TFRC, MMP9, EGR2, KCNH2, FAS, CDK4, TGFBR2, TAC1, HSPB1, PKM, HTR1A, ACTA2, PTK2, DDIT3, BID, CCNA2, BIRC2, HMOX1, EGFR,
SYT7, CCND3, CCND1, ACHE, MAPK14, NPY, CNR1, MYH6, CRYAB, GPX1, SLC6A2, CDK1, CCNA1, SLC22A2, IFNG, CD44, IGF1R, TP53, SPP1, CTSD, MAP2, BIRC5, GSTP1, PLG, ICAM1,
GDNF, EZR, NOS1, ADRB2, SCG2, S100B, NFE2L2, CALCA, PRKCA, SLC11A2, HSPA8, NRN1, CASP8, NTRK2, FAM107A, CKB, PLAT, GSN, KLF4, GNAO1, FOXO1, APOE, CLU, NOX4, IL1A,
SLC22A1, CEBPB
